# phosphorylation

Organism: Saccharomyces cerevisiae S288C
Source: Gene Ontology annotations
Aspect: biological process
Evidence codes: IDA direct assay; ISS sequence or structural similarity

The process of introducing a phosphate group into a molecule, usually with the formation of a phosphoric ester, a phosphoric anhydride or a phosphoric amide.

Genes annotated directly (2):
- COQ8 (protein kinase COQ8): involved in, IDA PMID:27499294
- YFH7 (Yfh7p): involved in, ISS PMID:18004758

Further genes annotated to more specific terms (16):
- ATG1 (serine/threonine protein kinase ATG1)
- CMK2 (calmodulin-dependent protein kinase CMK2)
- FMP48 (protein kinase FMP48)
- GAL1 (galactokinase)
- GAL3 (transcriptional regulator GAL3)
- GCN2 (serine/threonine-protein kinase GCN2)
- IKS1 (protein kinase IKS1)
- IPL1 (aurora kinase)
- ISR1 (putative protein kinase ISR1)
- PBS2 (mitogen-activated protein kinase kinase PBS2)
- RBK1 (putative ribokinase)
- TDA1 (protein kinase TDA1)
- TOR1 (phosphatidylinositol kinase-related protein kinase TOR1)
- TPK1 (cAMP-dependent protein kinase catalytic subunit TPK1)
- YPK3 (putative protein kinase YPK3)
- YPL150W (non-specific serine/threonine protein kinase)

Identifier: GO:0016310
Parent terms: is a phosphate-containing compound metabolic process
Child terms with annotated genes: protein phosphorylation (13); carbohydrate phosphorylation (3)
